gap junction hemi-channel activity
Canis lupus familiaris, Gene Ontology annotations

A wide pore channel activity that enables the transport of a solute across a membrane via a gap junction hemi-channel. Two gap junction hemi-channels coupled together form a complete gap junction.

Identifier: GO:0055077
Synonyms: connexon channel activity
Parent terms: is a wide pore channel activity; part of gap junction channel activity
Aspect: molecular function
Evidence codes: IEA electronic annotation; ISS sequence or structural similarity

Genes annotated directly (4):
- GJA1 (gap junction protein alpha 1): enables, IEA; ISS
- GJA5 (gap junction protein alpha 5): enables, IEA
- PANX3 (pannexin 3): enables, IEA
- GJA3 (gap junction protein alpha 3): enables, IEA
